Organism: Homo sapiens
Source: Orphanet rare diseases and associated genes

Associated genes (1):
- NEK1 (NIMA related kinase 1): disease-causing germline mutation(s), PMID:27530628

Disease: Orofaciodigital syndrome type 2
A rare developmental disorder in the ciliopathy group characterized by craniofacial, oral and digital features.
Identifier: ORPHA:2751
Parent terms: is a Orofaciodigital syndrome; is a Multiple congenital anomalies/dysmorphic syndrome-intellectual disability; is a Rare syndromic genetic deafness; is a Genetic multiple congenital anomalies/dysmorphic syndrome-intellectual disability
